GO0008066 glutamate receptor activity
Mus musculus, miEAA, miRWalk GO mature

microRNAs (3):
mmu-miR-223-3p, mmu-miR-425-5p, mmu-let-7b-5p
